Organism: Mus musculus
Source: Gene Ontology annotations
Aspect: biological process
Further genes annotated only to more specific terms: 1155
Evidence codes: IBA biological aspect of ancestor; IDA direct assay; IEA electronic annotation; IMP mutant phenotype; ISO sequence orthology; ISS sequence or structural similarity; NAS non-traceable author statement; TAS traceable author statement

Genes annotated directly (57):
- Bfsp2 (beaded filament structural protein 2, phakinin): acts upstream of or within, IMP PMID:12573667
- Rictor (RPTOR independent companion of MTOR, complex 2): involved in, NAS PMID:15268862
- Ptk2b (PTK2 protein tyrosine kinase 2 beta): acts upstream of or within, IMP PMID:29911975
- Ywhah (tyrosine 3-monooxygenase/tryptophan 5-monooxygenase activation protein, eta polypeptide): involved in, NAS PMID:12176032
- Palm (paralemmin): acts upstream of or within, IDA PMID:9813098
- Large1 (LARGE xylosyl- and glucuronyltransferase 1): acts upstream of or within, IMP PMID:15389724
- Mtor (mechanistic target of rapamycin kinase): involved in, NAS PMID:15268862
- Pstpip2 (proline-serine-threonine phosphatase-interacting protein 2): involved in, NAS PMID:9804836
- Sipa1l3 (signal-induced proliferation-associated 1 like 3): involved in, IMP PMID:26231217
- Pacsin1 (protein kinase C and casein kinase substrate in neurons 1): involved in, IBA; ISO
- Rhoa (ras homolog family member A): acts upstream of or within, IMP (occurs in radial glial cell; occurs in cerebral cortex) PMID:22405202
- Bloc1s6 (biogenesis of lysosomal organelles complex-1, subunit 6, pallidin): involved in, IMP (occurs in dentate gyrus) PMID:30498428
- Maea (macrophage erythroblast attacher): acts upstream of or within, IMP PMID:16707498
- Strip2 (striatin interacting protein 2): involved in, IBA; ISO
- Gsk3b (glycogen synthase kinase 3 beta): involved in, TAS PMID:22057101
- Stradb (STE20-related kinase adaptor beta): acts upstream of or within, TAS PMID:12574163
- Gan (giant axonal neuropathy): acts upstream of or within, ISO PMID:11062483 | involved in, IEA
- Mical2 (microtubule associated monooxygenase, calponin and LIM domain containing 2): involved in, ISS; IEA; ISO
- Mdk (midkine): involved in, IMP PMID:16901907
- Snupn (snurportin 1): involved in, ISS; IEA; ISO
- Arhgap10 (Rho GTPase activating protein 10): acts upstream of or within, IMP PMID:11238453 | involved in, IBA
- Nectin2 (nectin cell adhesion molecule 2): acts upstream of or within, IMP (occurs in sperm) PMID:10733589
- Prickle1 (prickle planar cell polarity protein 1): involved in, IMP PMID:26883626
- Krt25 (keratin 25): involved in, ISS; IEA; ISO
- Lsp1 (lymphocyte specific 1): acts upstream of or within, TAS PMID:10961883
- Ccl3 (C-C motif chemokine ligand 3): involved in, ISS
- Akt1 (Akt serine/threonine kinase 1): involved in, TAS PMID:22057101
- Sirpa (signal-regulatory protein alpha): acts upstream of or within, IMP (occurs in fibroblast) PMID:11118207
- Diaph1 (diaphanous related formin 1): involved in, IDA PMID:23558171; ISO
- Mapkap1 (mitogen-activated protein kinase associated protein 1): involved in, NAS PMID:15268862
- Sh3d19 (SH3 domain protein D19): involved in, IBA; ISO
- Asb7 (ankyrin repeat and SOCS box-containing 7): acts upstream of or within, IMP PMID:33251222
- Ss18 (SS18, subunit of BAF chromatin remodeling complex): acts upstream of or within, IDA PMID:17686994
- Dock2 (dedicator of cyto-kinesis 2): acts upstream of or within, IDA PMID:11518968
- Padi6 (peptidyl arginine deiminase, type VI): acts upstream of or within, IMP (occurs in oocyte) PMID:17587491
- Pclo (piccolo (presynaptic cytomatrix protein)): acts upstream of or within, IDA PMID:10508862
- Dst (dystonin): involved in, IMP (occurs in striated muscle cell; occurs in heart) PMID:19932097; ISO
- Sox9 (SRY (sex determining region Y)-box 9): acts upstream of or within, IMP PMID:24191021
- Eppk1 (epiplakin 1): involved in, IMP PMID:23599337
- Gpr35 (G protein-coupled receptor 35): involved in, IDA PMID:24095869
- Tspan32 (tetraspanin 32): acts upstream of or within, IMP PMID:16720835
- Pxn (paxillin): acts upstream of or within, IMP PMID:11784865
- Diaph3 (diaphanous related formin 3): involved in, IDA PMID:23558171
- Elmod3 (ELMO/CED-12 domain containing 3): acts upstream of or within, IMP PMID:31628468
- Fgd1 (FYVE, RhoGEF and PH domain containing 1): acts upstream of or within, IDA PMID:12913069 | involved in, IBA; IEA
- Mast1 (microtubule associated serine/threonine kinase 1): involved in, IDA PMID:12477932; IBA
- Dpysl2 (dihydropyrimidinase-like 2): involved in, IDA PMID:22057101
- Prr5 (proline rich 5 (renal)): involved in, NAS PMID:15268862
- Cdc42bpa (CDC42 binding protein kinase alpha): involved in, ISO; IEA
- Map3k20 (mitogen-activated protein kinase kinase kinase 20): acts upstream of or within, IDA PMID:11042189
- Sh3bgrl3 (SH3 domain binding glutamic acid-rich protein-like 3): involved in, ISS; IBA; IEA; ISO
- Mlst8 (MTOR associated protein, LST8 homolog (S. cerevisiae)): involved in, NAS PMID:15268862
- Rac1 (Rac family small GTPase 1): acts upstream of or within, IDA PMID:14657280
- Znrf1 (zinc and ring finger 1): involved in, TAS PMID:22057101
- Ugt8a (UDP galactosyltransferase 8A): involved in, IMP PMID:16551741
- Cntnap1 (contactin associated protein-like 1): involved in, IMP PMID:16551741
- Ftcd (formiminotransferase cyclodeaminase): involved in, ISO; IEA

Genes annotated directly: involved in, ISO (27):
- Actb (actin, beta)
- Arc (activity regulated cytoskeletal-associated protein)
- Brwd1 (bromodomain and WD repeat domain containing 1)
- Brwd3 (bromodomain and WD repeat domain containing 3)
- Camsap1 (calmodulin regulated spectrin-associated protein 1)
- Capzb (capping actin protein of muscle Z-line subunit beta)
- Ccl2 (C-C motif chemokine ligand 2)
- Cfap410 (cilia and flagella associated protein 410)
- Cfl1 (cofilin 1, non-muscle)
- Fitm2 (fat storage-inducing transmembrane protein 2)
- Krt13 (keratin 13)
- Larp4 (La ribonucleoprotein 4)
- Limd1 (LIM domains containing 1)
- Mark1 (MAP/microtubule affinity regulating kinase 1)
- Pdzd8 (PDZ domain containing 8)
- Phip (pleckstrin homology domain interacting protein)
- Prpf40a (pre-mRNA processing factor 40A)
- Rhou (ras homolog family member U)
- Rock1 (Rho-associated coiled-coil containing protein kinase 1)
- Septin7 (septin 7)
- Sh3kbp1 (SH3-domain kinase binding protein 1)
- Tnik (TRAF2 and NCK interacting kinase)
- Wasf3 (WASP family, member 3)
- Wtip (WT1 interacting protein)
- Zmym3 (zinc finger, MYM-type 3)
- Zmym4 (zinc finger, MYM-type 4)
- Zranb1 (zinc finger, RAN-binding domain containing 1)

Genes annotated directly: involved in, IEA (34):
Ablim1, Ablim2, Ablim3, Acta2, Actg2, Actl10, Actl9, Actr10, Actrt1, Actrt2, Actrt3, Add1, Add3, Agrn, Ank2, Avil, Cap1, Cap2, Ccl11, Cylc1, Cylc2, Dmtn, Fmnl1, Lmnb1, Lmnb2,
Loricrin, Odf2, Pak5, Sprr1b, Sprr2a1, Svil, Tubal3, Vil1, Vill

Genes annotated directly: involved in, IEA; ISO (12):
- Ccl24 (C-C motif chemokine ligand 24)
- Ccl7 (C-C motif chemokine ligand 7)
- Fmnl2 (formin-like 2)
- Fmnl3 (formin-like 3)
- Krt4 (keratin 4)
- Septin2 (septin 2)
- Septin6 (septin 6)
- Septin9 (septin 9)
- Tedc1 (tubulin epsilon and delta complex 1)
- Tedc2 (tubulin epsilon and delta complex 2)
- Tubd1 (tubulin, delta 1)
- Tube1 (tubulin, epsilon 1)

Genes annotated directly: involved in, IBA (15):
- Ranbp9 (RAN binding protein 9)
- Sorbs1 (sorbin and SH3 domain containing 1)
- Fgd2 (FYVE, RhoGEF and PH domain containing 2)
- Ranbp10 (RAN binding protein 10)
- Pacsin3 (protein kinase C and casein kinase substrate in neurons 3)
- Mast2 (microtubule associated serine/threonine kinase 2)
- Mast3 (microtubule associated serine/threonine kinase 3)
- Pacsin2 (protein kinase C and casein kinase substrate in neurons 2)
- Sorbs3 (sorbin and SH3 domain containing 3)
- Sorbs2 (sorbin and SH3 domain containing 2)
- Strip1 (striatin interacting protein 1)
- Fgd4 (FYVE, RhoGEF and PH domain containing 4)
- Naa25 (N(alpha)-acetyltransferase 25, NatB auxiliary subunit)
- Fgd3 (FYVE, RhoGEF and PH domain containing 3)
- Mast4 (microtubule associated serine/threonine kinase family member 4)

Genes annotated directly: involved in, ISS; ISO (4):
Cspg5, Mical3, Syne3, Thy1

Shown not to apply (1):
- Tagln (transgelin): acts upstream of or within, IMP PMID:11158319

Complexes and other annotated entities (1):
- mTORC2 complex: involved in, NAS PMID:15268862

GO term: cytoskeleton organization
A process that is carried out at the cellular level which results in the assembly, arrangement of constituent parts, or disassembly of cytoskeletal structures.
Identifier: GO:0007010
Synonyms: cytoskeleton organisation
Parent terms: is a organelle organization
Child terms with annotated genes: microtubule cytoskeleton organization (617); actin cytoskeleton organization (551); cortical cytoskeleton organization (64); establishment or maintenance of cytoskeleton polarity (9); septin cytoskeleton organization (7); intermediate filament cytoskeleton organization (95); presynaptic cytoskeleton organization (8); postsynaptic cytoskeleton organization (35)
